Gene list: MP_INCREASED_SYSTEMIC_ARTERIAL_DIASTOLIC_BLOOD_PRESSURE
Species: Mus musculus
Database: MSigDB 2026.2.Mm, Mammalian Phenotype Ontology
Description: abnormal increase in the pressure in the arteries between heart beats when the heart is relaxed
Exact source: MP:0006143

Members (45):
- Lrrk2 (leucine-rich repeat kinase 2)
- Nek8 (NIMA (never in mitosis gene a)-related expressed kinase 8)
- Drd3 (dopamine receptor D3)
- Agtr2 (angiotensin II receptor, type 2)
- Pdgfd (platelet-derived growth factor, D polypeptide)
- Prkg1 (protein kinase, cGMP-dependent, type I)
- Slc4a5 (solute carrier family 4, sodium bicarbonate cotransporter, member 5)
- Eln (elastin)
- Tlr5 (toll-like receptor 5)
- Nos3 (nitric oxide synthase 3, endothelial cell)
- Fkbp1b (FK506 binding protein 1b)
- Slc2a8 (solute carrier family 2, (facilitated glucose transporter), member 8)
- Ctsa (cathepsin A)
- Abcc9 (ATP-binding cassette, sub-family C member 9)
- Nppa (natriuretic peptide type A)
- Drd2 (dopamine receptor D2)
- Kcnk6 (potassium inwardly-rectifying channel, subfamily K, member 6)
- Arhgap42 (Rho GTPase activating protein 42)
- Cnnm4 (cyclin M4)
- Asl (argininosuccinate lyase)
- Gpr37l1 (G protein-coupled receptor 37-like 1)
- Vdr (vitamin D (1,25-dihydroxyvitamin D3) receptor)
- Add2 (adducin 2)
- Cacnb3 (calcium channel, voltage-dependent, beta 3 subunit)
- Cyp4a14 (cytochrome P450, family 4, subfamily a, polypeptide 14)
- Npr1 (natriuretic peptide receptor 1)
- B4galnt2 (beta-1,4-N-acetyl-galactosaminyl transferase 2)
- Dll1 (delta like canonical Notch ligand 1)
- Irs1 (insulin receptor substrate 1)
- 5430431A17Rik (RIKEN cDNA 5430431A17 gene)
- Hras (Hras proto-oncogene, GTPase)
- Igf1 (insulin-like growth factor 1)
- Pdc (phosducin)
- Kras (Kras proto-oncogene, GTPase)
- Cd47 (CD47 antigen (Rh-related antigen, integrin-associated signal transducer))
- Wnk1 (WNK lysine deficient protein kinase 1)
- Ptgs2 (prostaglandin-endoperoxide synthase 2)
- Kcnn4 (potassium intermediate/small conductance calcium-activated channel, subfamily N, member 4)
- Thbs1 (thrombospondin 1)
- Drd5 (dopamine receptor D5)
- Abcb10 (ATP-binding cassette, sub-family B member 10)
- P2ry14 (purinergic receptor P2Y, G-protein coupled, 14)
- Galc (galactosylceramidase)
- Gata5 (GATA binding protein 5)
- Vgf (VGF nerve growth factor inducible)
